Disease: Aortic Calcification
Species: Homo sapiens
Database: Rat Genome Database disease ontology annotations
Description: Calcification of the aorta involves early deposition of calcium in the formation of an atherosclerotic plaque.
Identifier: DOID:9000815
Synonyms: aorta calcification; aortic artery calcification
Parent terms: is a hereditary arterial and articular multiple calcification syndrome; is a Vascular Calcification
Evidence codes: IAGP association of genotype and phenotype; IEP expression pattern; ISO sequence orthology

Genes annotated directly (11):
- ATP5F1D (ATP synthase F1 subunit delta): treatment, ISO PMID:26047104
- ENPP1 (ectonucleotide pyrophosphatase/phosphodiesterase 1): ISO PMID:15625282
- AGT (angiotensinogen): ISO PMID:23291307
- RUNX2 (RUNX family transcription factor 2): treatment, ISO PMID:29420074
- GRP (gastrin releasing peptide): treatment, ISO PMID:32192106
- GSN (gelsolin): disease progression, IEP PMID:26941566
- SOD1 (superoxide dismutase 1): ISO PMID:25430697
- AGER (advanced glycosylation end-product specific receptor): ISO PMID:23497312
- SOD2 (superoxide dismutase 2): ISO PMID:25430697
- VKORC1 (vitamin K epoxide reductase complex subunit 1): susceptibility, ISO PMID:19884975
- TRAPPC12 (trafficking protein particle complex subunit 12): IAGP from ClinVar PMID:25741868
